Transcription factor: NFYB (nuclear transcription factor Y subunit beta) (part 2 of 2)
Species: Homo sapiens
Database: TFLink, small- and large-scale evidence

Targets, continued:
RINT1, DNAAF4, ZNF780A, IARS2, DDX6, WIPI2, TMX2, ERVK3-1, ZFP91, BBLN, FOS, MOGS, BICRA, SULT2B1, DISP3, MED7, GLT8D2, SIX4, CARS1, TXNL1, DYNC1H1, PDCD6, SPTSSA, ZNF788P, RAB11FIP2,
KIAA1143, SAFB, CUL9, TPSAB1, TACO1, S100A11, CEP152, ZNF274, GK, PGK2, NUP93, FKBP8, CELA2B, LRTOMT, SLC4A1AP, SLF2, DLX6, SCD5, TUBD1, BCAS3, IGSF9, FANCM, FBXO42, RPN1, EBF2,
NDUFB10, PPP1R15B, KRT19, CLK3, ATP5PO, FDXR, LRCH3, COL4A5, TJAP1, TIMM23, NRGN, MSX1, DSE, MXD1, SIVA1, PRPF40B, RER1, FBXO11, RAD23A, CEP112, DIAPH3, APC2, COX8A, GABRQ, TTC1,
H2BC9, PLEKHH2, INTS11, NAA11, ZNF362, OGA, H2BC11, SNAI1, SLC25A3, HOXC12, SMYD5, TOM1L2, ATRX, KMT5B, LSS, AIFM1, DDOST, SPRYD3, EXOC5, DUSP3, ZNF713, FIRRM, POLR1H, SUCLG1, ARID1B,
VILL, SH3GL1, ELMOD3, RNF43, CANX, CDK5RAP2, TMED4, PINLYP, SLC26A2, CCDC40, ANP32E, TRMT1, SC5D, TRAFD1, UBAP1, MPZL1, CALU, MAPKAPK5, TGFB1I1, ACTN1, TUBA1B, LSM1, LAMP2, ZNF586, TROAP,
PARP11, SEPTIN9, GAREM1, CDK4, RAB30, FTO, PRMT1, MAP1LC3B, ATP6AP1L, CDK8, FRRS1, FAU, ZNF768, HSPE1, PGAP4, LZTS3, TTC14, ZNF549, DMAC2L, STRBP, POLR1E, EXO1, GYPE, SIGMAR1, C11orf98,
GGPS1, CLN3, APPL2, FOXM1, NCAPG, HOXA4, RIC8B, HDAC1, VAPB, SAMM50, MRPS2, GINS1, PPIL4, TM4SF19, ORC5, GDF15, NUDCD2, PRPF38A, ALAD, GRHL1, RETREG3, NUBP2, EIF3K, NPHP1, ODC1,
PARD6B, RAET1G, MAVS, GLS2, MRPL51, SART1, DNAJB5, EFHB, RBBP6, MAN1A1, MAP4K2, ANKRD54, DDX24, BATF, MICOS10-NBL1, ST13, RPS26, ABHD1, WNK1, RPS6KA2, GSK3A, WEE1, IK, KIF1B, CAPRIN2,
TXNDC17, NRN1, ZNF589, GTF2H3, PTGES3L, CCDC121, RPRD1A, MARS1, TRIM39, GOLGA2, XPO5, HSD17B7, AHCYL1, ADAM9, FAM76A, GTF3A, NKAIN4, LAMTOR1, IER5L, IL16, TRIM7, NCOA3, NUP85, LYST, ZNF785,
CD82, PREPL, MKNK2, RABAC1, KIF11, SF3A1, BAHCC1, SMKR1, DNAH7, TADA3, HNRNPUL2, FDX1, EEPD1, CTU1, SEC61A2, TSPAN17, IQCB1, CHMP6, ANO10, RAF1, DUSP28, DGAT1, LDHB, SOX9, DPF3,
CDC20, OTUD1, SPICE1, CDC42EP2, MINDY1, NOVA1, LRP4, TLN1, ARL6IP1, MIB2, NEB, ADAT2, RNF227, TOPORS, ILKAP, KATNAL2, ZNF433, ECE1, PTPN23, ZMYM2, GLCCI1, LRP12, TCP1, REV1, KDM5A,
MYH9, REPS2, RAB8B, RUSC1, VKORC1, PMS1, HYCC1, QRICH1, CCDC186, GNG7, GBF1, YBX2, RGS16, BNIP3L, TEF, DNAI4, RPL29, CDC42, NUDT18, DDB2, MCU, MOCS1, PPP2CA, HINT3, SEC11C,
ZNF250, DOHH, UPP2, POC1A, GLTP, RASD2, FAM47E, PGAP3, VPS11, UQCRQ, ZNF724, RHOB, ARAP1, DHX30, HGH1, BMAL1, H3C1, ZNF625, XPO6, UBLCP1, PIMREG, LIN37, NUDT2, RPL39, PTCD1,
UBXN2A, HSPH1, QSOX1, PIERCE2, IFT56, HLX, PPIF, LAPTM5, TRMT2A, PSMD10, LMAN2L, JUN, PPM1F, TPH1, PTGER3, MMACHC, ETAA1, ICAM5, SCYL2, CDK2, ARAF, STX6, PPP1R35, RIMKLA, SEC14L4,
CYTH2, AGO3, GLA, SOCS5, LRGUK, EMSY, CBLB, CCDC117, DRG1, HLA-DMB, NHP2, LETM2, RSRC2, ZNF76, ZBTB26, TIGD1, GAS2L3, SRM, MRPS18A, SAXO2, PHACTR4, HNRNPA3, TRIB1, TMEM198, CDV3,
GNB1, SLF1, ANTXRL, JUND, STARD10, SENP3, ZNF440, KHDRBS1, MIS18BP1, SLC12A6, NELFA, CAMTA1, ADAM10, SMS, AGO1, MYADM, KIF22, WDR54, TRAPPC12, LGMN, LIG1, PRPF6, ADCY10, BAZ1A, RALGDS,
EDC4, KXD1, MAP2K1, CCT2, LIN7B, DUSP19, MCCC1, RHOT2, HIGD1A, GLCE, C11orf68, HOXB6, IST1, AP2A1, S100A13, CTNNBIP1, IGFBPL1, ZNF436, SESN3, NIPAL3, DYNC2I1, SAP18, LAPTM4A, NOS3, BRSK1,
PCK2, MTREX, ZDHHC9, PRRC1, MTR, VRK3, DDX27, RPS16, ZNF429, DYNC2H1, PLPP1, RAB11A, TOB1, NRIP3, ZNF670, EIF1AX, PTOV1, PPP1R13L, IQGAP1, FUCA1, TSSC4, THEM6, YBX1, RANGAP1, DNAJC5,
MSTO1, LPCAT3, SRP9, SEC22C, ERF, LYPLA1, ZBTB10, RNF38, SETX, MNX1, FAM3C, BRI3, ALKBH4, EMC6, SMAD3, CFAP61, PIK3CA, PRKN, PLAG1, CATSPERD, SLC67A1, MAP3K13, PIGA, ERGIC2, ATP5MJ,
FAM117A, SIX2, C11orf91, RCAN1, HPCAL4, SMIM10L2B, WDR47, TCEA1, SAR1A, ZNF280A, RHOC, ASF1A, TMF1, RANBP2, ZNF182, OARD1, SFT2D3, SART3, SNX5, ZNF74, FANCB, MAMDC4, TMEM243, C9orf72, EDF1,
SAT2, FMNL3, SMTN, CREB3L3, IMPDH2, ZNF584, APBA3, JPT1, NUP62CL, CFAP69, MRPS9, SEPTIN2, KPNA4, TMEM179B, SWSAP1, MOSPD3, POGLUT2, H2BC26, RNF122, TNRC18, SPEF1, RAP2B, PDE7A, MACIR, ELOVL3,
ZBTB47, MRPS7, NPC2, PIGW, GNPDA1, DHFR, KANTR, ZNHIT2, OXR1, CBX4, ZNF774, MRPL54, SYT3, UBA52, ZC3H10, SIRT5, AMDHD2, AARSD1, COL1A1, PPP1R12C, SMCR8, PCBP4, HIF3A, PRKCZ, SUN2,
C2CD5, CLCN2, FABP3, LTV1, ILF2, CREB3L2, FPGS, DNAJC25, RAB8A, MRPL30, CLPP, SLC25A27, RP2, EIF2B2, SLC35B1, LLPH, CD40, DEPDC7, ULK4, ZHX1-C8orf76, RIT1, ATP8B3, SPCS3, NUFIP2, NKRF,
GPATCH2L, ZNF551, PITX2, NLGN2, SEC24C, GAN, H2BC21, GDF11, CCDC174, CENPW, ZNF66, POM121C, GPR19, ZNF33B, KLHL6, DSN1, DPP3, TTC19, FBXL12, LMBRD2, ACOT9, CYP3A5, PDRG1, PTPRS, KMT2B,
PGM2L1, ZC2HC1A, WDR48, HPS6, ZNF214, CBX7, GTPBP3, MAP3K9, PRR19, PLPBP, SLFN5, DCAF15, FKBP2, DEDD, CCPG1, CNTROB, ENPP3, POU5F1, WIPI1, OTX1, HMGB3, POC5, DRC11L, UBE4B, ATP2B1,
SFR1, TMED2, ERI3, CCNL2, PDF, TOR3A, SSX7, MICB, GTPBP10, KRT18, XPA, EEF1E1, NRDC, GNAT2, AP5Z1, TLE1, MRPL4, AGMO, MXD3, SAMD4B, GPR84, FEM1A, PARL, EIF2A, SCAMP3,
DCP2, ATOSB, ATXN2L, VAMP1, VKORC1L1, ALG2, NAA25, CBX6, ATL2, FAM174B, DYNC2I2, SLC50A1, RALGAPA2, KIAA0753, FANCI, HNRNPLL, CLIC4, GGNBP2, MTTP, TRPT1, PCNX4, TMEM39A, PAN2, ASMTL, ATXN3,
MARS2, NSUN5, ACSL3, BRMS1L, ZC3H15, USP32, ZNF117, CEP68, FZD1, BBX, TOR1A, PCF11, SMUG1, CENPL, ADPRS, IPO11, VPS37C, CCDC146, NOTCH3, RNF7, DNMT3B, GALNS, ADAT1, GET3, ABLIM2,
SUV39H1, SUMO2, UHRF1, SOX18, SPTB, PPM1D, RFWD3, BAK1, MID1IP1, MPST, LRIG1, TMEM217, ATP5MK, ISL1, AIG1, CCL25, GBX2, ARHGEF10, PHF1, EVI2A, RPL36AL, CHCHD2, ATP6V1E2, GGA1, AXIN2,
TIMCC, H1-4, PRPS1, MED31, VNN1, DMWD, H2BC17, PAK2, NKTR, MRPL37, MCM8, ADAMTS17, UQCC5, ARRDC4, PREB, RMI2, CDC37L1, KAT8, GTF3C5, INPP5K, AHI1, WAPL, SRGAP1, STAG2, RECQL5,
NQO2, SMIM29, SMNDC1, WDR75, NFIA, KLF16, COX18, PCDH18, ATP10D, CDH15, MED30, ZNF394, GOT1, PLCXD1, SIX5, NFATC2IP, RASSF1, HPF1, ATOSA, ZFAND4, FKBP3, CIPC, RAB3A, ANKRD37, ZSCAN20,
LRRC58, METTL17, TMEM86A, MMD, CXCL11, ANKRD17, YIPF3, GANAB, DHX8, SKP2, COMMD2, COX14, ZNF417, HACE1, MSH2, PIM2, SOX12, CDK11A, HSPB6, WARS1, SAPCD2, RTN4, PLS3, DDX19B, GTSE1,
HIP1, CR1L, EIF5B, ST6GALNAC6, C9orf40, ZMYM5, GAK, MZF1, ORC1, SMYD4, KCNC3, POLD2, APBB3, ZNF57, ZMYND8, SPAG1, PLK3, CSTF1, SCN9A, TMEM128, CAMKMT, UQCRB, PINX1, H2BW2, TLE4,
PSMD14, FEM1C, AHNAK2, STK32C, YIPF6, SMIM12, BDP1, HYLS1, TLR5, TLCD3B, MTOR, SESN1, AGPAT1, IFIT5, TRAK1, FBXL18, IRS2, ZNHIT3, SLC25A17, EXOSC6, SLC9B1, HIVEP3, GDPD5, DZANK1, NAA10,
ATAD1, TPP2, JUNB, TWF2, TCP11, SLC7A11, ARPC3, TDRKH, ATP6V1G1, RECQL4, MRPS15, CCT8, C3AR1, ADGB, NAPA, OXSR1, TMEM59, YTHDF3, DENND4A, SSR2, YPEL1, NCAPD2, POGZ, HLA-DQA1, MPP1,
MED8, ZMAT1, TBC1D16, SNX1, THOC6, ZFAT, GNPDA2, RAB34, UMODL1, CFAP99, IBTK, STIL, SKIDA1, CYP4F2, PIK3R3, ARID4B, XTBD1, BTG2, SENP5, KDM1B, ABCB10, SLC27A4, MIPOL1, KANK3, SUMO3,
EXOC6, METAP2, RPL10A, NKX2-6, EXOSC1, TRIM33, MAFA, RAB40C, TMEM107, PSMB9, ALPK1, CASTOR1, HSD17B14, NRXN2, ADNP2, ELOC, PHOSPHO2, CENPX, STX5, GDPGP1, JUP, HIF1A, KLRG2, TINF2, CPE,
TBL1XR1, IP6K2, SERINC3, ZNF700, RPA2, TAF5, RWDD4, UNKL, AQP11, SRSF7, CCDC66, EMP3, TMEM87B, CCDC124, UBAC2, ZNF491, USP9X, CYREN, ORAI1, PRKCB, LENG8, GPR85, ZNF146, NECAP1, C2orf81,
SNN, GMNN, CERS6, STC1, TICRR, PSPH, CNPY3, KEAP1, ZNF354B, GDAP2, MPI, RPS20, TRADD, TDRD3, COPS2, PRRC2C, ETV4, DDIAS, RIOK3, DHPS, CUL3, ZFR, ACSBG1, FMO4, ECH1,
WDR89, PARP2, TTLL13, DDX51, DDX21, BST1, R3HDM1, ZNF441, CKAP2L, FAM117B, PLEKHH3, VDAC3, SNX25, SUPT3H, FASN, NYAP1, VPS41, SP140L, RUNDC3A, RPUSD4, NCK2, E2F8, OVCA2, ELK4, DYRK1A,
GNPTG, CENPI, SEC11A, MAP4K1, ATF7IP2, ATRN, SH3BGR, FANCC, AGPAT4, PLEKHG2, TIMM10, HYI, TCF3, FAM86C1P, GNB1L, NET1, LRIF1, RABGAP1L, NDUFS3, MAPKAPK3, MYORG, CDC45, MCM10, EXOC4, CFAP126,
CHURC1, KANSL2, WDR53, ZNF564, CPSF7, HK1, ZNF671, RAB11B, PLEKHA4, MLF1, MRGBP, PGBD5, DMAC2, MACROD2, LIMD2, WDR77, UBAP2, BBS1, STX7, NSMF, PIPOX, HSD17B4, WASF1, GNAI3, SLC68A1,
COG8, MTFP1, ORMDL1, NFATC3, NCBP2AS2, RARA, RPL19, AAR2, MBOAT7, ARMC10, THADA, KIF26B, RAB18, XKR9, PSMB7, GSPT1, BOLA3, PTGER4, TSEN15, BNIP2, RBM48, SLC26A9, DHX9, TMEM170B, C12orf60,
CFAP58, MNS1, RUNX3, CREG1, KATNIP, USP21, DDX10, DUSP18, EIF4A1, MED13, ELL2, GALE, MACO1, RAB3D, UBE2C, SDR39U1, CDKN2C, STX2, MRPS12, TECPR1, PRKACA, UBE2Q1, RCOR2, TOP6BL, IGFBP1,
ZNF143, MADCAM1, CDR2, RPLP2, PPP1R3F, RGS9BP, AHCYL2, DHX38, CNIH2, POU3F1, DENND6A, NUP155, WDR3, ARV1, C5orf34, ACIN1, ZNF446, MAGI3, ANKRD11, ATF7, GYPB, HYAL3, PIK3R4, DACH2, ZNF134,
RANGRF, MMS22L, MAFG, MRPL12, PJA2, RHCE, RBM27, SURF6, CCDC71, ABHD18, ME2, ISYNA1, CCDC83, ASAP1, TIMM17A, RBL2, EIF6, TOR1B, TPX2, FBXL17, HDLBP, MLLT6, FAM228B, POLR3F, ZNF841,
SDHC, RNF181, SLC4A8, CAP1, SLC15A3, TAF10, TBC1D22B, UQCR10, SNX4, ZDHHC16, RPA3, PLCG1, UXT, ENGASE, RBFA, ARFGAP1, DEPTOR, TBL3, ARHGAP11A, CS, PITPNA, ARL15, DCAKD, ZNF782, ZNF24,
DYNC2LI1, MAST4, GSDMA, STARD3, TAB2, LIPT2, NDUFAB1, ZNF707, PEX16, MTHFS, ZNF33A, UBR1, FBXO46, UBP1, SELENOO, REC8, TNFAIP8, STAP2, SDCCAG8, FICD, NDUFAF3, FLAD1, PPP1R16A, NIPAL1, GPR65,
STARD4, SRRD, TNIK, CAPN10, GCHFR, PAIP1, SLC11A2, FA2H, SCOC, VAMP7, FLOT2, ZNF675, PRDX6, SCRN2, CETN3, TTC3, CENPO, MBD5, ZNF789, ASB7, EFR3B, KIFBP, EDA, EEF2K, DPP9,
COA5, PUS7, ZNF514, MBIP, ESCO2, ZNF275, PNPLA2, ACAP2, MAFK, NICN1, NELFCD, FADS3, LIAT1, ZNF32, ATP1B1, TMCC2, ATP5F1A, CHD6, HSPE1-MOB4, MEF2D, FTCD, H2BC18, CHDH, ACOT2, AKIRIN1,
SPRYD4, ANKRD9, FBXL13, FAM111B, GART, POLR1G, SLCO2B1, RBM15B, NME7, YWHAE, CFAP299, CDNF, H2AC12, CCDC77, MAK, CREB3, RPS13, MMADHC, FCSK, LCA5, ARL2-SNX15, METTL15, IDH1, ST8SIA6, PBX4,
SLC45A4, TULP2, PDK2, COG2, BAHD1, ATG7, NKG7, VPS26C, CTDSP2, TRIM37, FAM185A, FAM221A, CNOT1, PPP6R1, KIF23, ACACA, TMTC4, AP1S2, CFAP20, TAF4, FPGT, XRRA1, SNRPB, IPO5, FOXH1,
PPP1R14B, GALNT18, SYNGAP1, GTF2A1, CATSPERE, DDX11, USP6NL, SLC25A30, CCDC86, FGFRL1, FAM218A, CUTA, DTL, COX5A, G3BP1, ACSL5, ST20, MRPL2, RECQL, RNF32, GID8, HAPSTR1, BLOC1S6, AP4M1, TEX2,
FBH1, TMEM11, RPAIN, POLDIP2, ANKIB1, HSD11B1L, DNAAF3, KLHL36, IL17RB, NCKAP5L, NRDE2, ERAL1, RGS2, NRBP1, SSU72, RPL23A, MMAB, ZNF597, COL4A6, NAXD, PIKFYVE, DKKL1, UBA6, RNF17, L3MBTL2,
TSN, PAPOLG, CAMK2N2, PCM1, RYBP, PEX2, BORA, SLC17A7, CTXN1, GNL3L, NLRP11, IP6K1, FAM187A, NAGA, SRP19, VRTN, ATP6V0B, PPME1, MORN4, WDHD1, VAX2, SRSF4, TESK2, SMIM7, C16orf86,
PLD3, OSBPL9, METTL16, CDK10, FGD6, SLC39A1, RPL13, ZNF100, ALDH1A2, JAKMIP2, BRDT, CCDC163, CCNJ, MSANTD4, PPRC1, SLC4A7, CPOX, HS2ST1, ACTR5, PNPLA6, UAP1, ZNF775, ARL17A, RABGAP1, SPAG7,
PCNX3, FBXW7, TRIM28, EN1, CTNS, MIS12, MYL6, MEGF10, ZNF431, SELENOI, PRELID1, MARK2, SLC25A42, CCNA2, STPG1, UBR2, NDUFS8, C9orf78, SCAI, ATP5F1D, GNB2, HYOU1, NR4A2, SPAG9, UQCC4,
ZDHHC14, ZMYM4, ZFP91-CNTF, ALCAM, LETM1, KNOP1, SLC30A1, GMEB2, PPP1R8, CDC6, LRFN4, FHOD1, SNX29, CBR4, GOLGA5, NDUFA6, BCAP29, DNAJC3, FAM120B, CKAP5, ZFP62, PDXP, NDEL1, PEDS1-UBE2V1, RBM42,
PPIA, COQ7, TMEM182, NFKBIB, DFFB, AP4B1, TUFM, SLC60A2, GRB7, INTS9, DNAH9, PGLYRP2, NBEAL1, GTF2IRD1, LRP10, PEX3, OSBPL3, CNGA1, PHRF1, NFU1, ZNF821, TYW1, NID2, RNF115, CYB5B,
SLC16A10, VPS33A, ZNF77, HMGN1, ADAM29, STRIP2, CFL1, HMG20A, ACADVL, FTH1, TPD52L2, KLK8, CFAP141, C12orf76, NCAPD3, RBL1, UBXN7, TMEM160, FKBP15, NBPF3, MCCC2, H2BW1, CECR2, ZNF681, PITPNM1,
MVB12A, UBAC1, SLC26A6, MMUT, ISX, CCDC51, HCFC1R1, ZBTB3, ARC, QTRT2, RRAGB, USP39, ZKSCAN2, CHRAC1, CPVL, PFKFB1, HOOK2, PLEKHA1, SPDL1, ANKRD35, ZNF273, RGS14, SMG9, CSGALNACT2, NKIRAS2,
FOXO1, TMEM167A, DTWD2, E2F2, CEP89, TTC9C, SIK2, TRIM45, ZFYVE26, CAMKK1, ARL1, ATRIP, YIPF2, ZNF786, FAM227B, ATG4A, OGDH, KDELR2, KLF9, MKRN2, SMIM23, UBE2S, INTS14, DNAJC4, FIG4,
TALDO1, NAGLU, MTMR11, TDRD9, CTSV, TMEM120A, PER3, ZNF34, NAXE, ETFA, ETV2, VMA21, SLC41A1, ACLY, CPAP, FOXRED1, CNOT2, ATG5, ADAMTSL5, KAT6B, IFT122, TSEN2, NLRP14, ZNF581, SOCS3,
APAF1, ZNF749, MEOX1, BBOF1, PYROXD2, CACNB1, CCT3, BTBD18, AGPS, ADGRV1, RGS5, NFYA, SOD2, PRSS3, DNAJC16, ZNF552, CASKIN2, EIF4B, DEK, POLI, DNAJB11, ARHGEF11, TFDP2, MKRN1, TMC8,
DDX23, IGLON5, PQBP1, CWC22, USP54, PTGES3, PHF5A, CRLF3, SHOC1, GSTA4, IRGC, GM2A, C1GALT1, FASTKD2, GARNL3, TXNDC9, RHBDD2, MMP24OS, HDAC4, ARRDC3, SACM1L, CALR, MORC2, C12orf43, MEX3D,
DDX4, TRIM34, CCNB2, DLG2, N4BP3, PDE7B, TEX15, ZDHHC13, DDX49, DAZAP1, F10, SNX3, CELF6, NIPSNAP3A, DHX40, TBC1D17, CCDC126, EXOSC2, TAF8, TBCCD1, SNRNP48, CNST, DCK, BOD1, GPR108,
ENPP4, CNTD1, AMOT, STAMBP, ZGRF1, CDK19, PRORP, AP3M2, STAU1, ZNF75D, FRY, RIIAD1, SYCP2, CDKN1C, KRI1, NDUFA12, AGBL5, HSCB, CGB2, LACTB2, TPCN2, ITFG1, GPSM3, PWWP2A, LETMD1,
ARFIP1, ELP4, C6orf62, NARS2, VASH2, AKR1C1, TASOR2, RNF168, GPHRA, CTPS1, PRPF38B, KCNMB3, REXO5, ECT2, MIMS1, TTC32, PSMD7, EEF1G, SELENOK, DYRK1B, GIPC2, DORIP1, AKAP8, ZBED8, WDR45B,
SPTY2D1, BCL9L, XRCC1, PPP1R3C, YWHAB, PLCD1, ZSCAN16, LCLAT1, FAM76B, SCGB2B2, TARDBP, FITM2, CRIPAK, TBC1D13, CFAP95, MYLIP, ZNF684, PABPN1, TMEM67, TMEM127, TSPAN31, COLGALT1, SLC35B4, ASB6, MAZ,
PHETA1, DPAGT1, OLIG2, CRIP3, TUSC2, OR2I1, UTP23, CDC42EP4, RPS10, AFF1, RCL1, NUDC, IPO7, MEIG1, IFTAP, ATAD5, BRPF3, ZNF93, FADS1, LMTK3, STAC3, APOBR, TESK1, ASTE1, PAX3,
USP42, DUSP22, DCAF6, BICRAL, RAB2B, CLHC1, SLC35F2, NAIF1, SDE2, PROSER1, ZNF320, NDUFB3, TTC23, THAP12, ELL, ZSWIM6, KLHL25, NDUFAF1, GPALPP1, CNIH3, UBE2B, SLC30A8, SUPT5H, EMC2, PDIK1L,
LARP4B, USP30, PAFAH1B2, NDC80, CNNM3, PRRC2A, FBXL9P, FKBP1B, HNRNPA2B1, STPG4, MEGF8, NCAPG2, MIPEP, ATP6V0E2, ALYREF, GMCL1, CAMLG, ZNF80, EIF4E, PLEKHA8, CHML, SMPD3, CTTNBP2NL, RNF208, DIABLO,
PGP, KATNBL1, FER, FOXJ1, FAM20C, RGS9, SERTAD1, ZNF740, PHYH, TEAD4, RPUSD1, MRPL10, DNAI3, MFN2, ISCA2, NEU1, REXO2, HSPA14, YTHDF2, GAPVD1, STYX, TTC29, PWP1, RBMX2, TUBB4B,
DIPK2A, FBXO8, ZNF425, KLRG1, PRXL2B, DHRS7B, PROCA1, RSL1D1, TELO2, CUX1, KIF27, SPATA2L, STT3A, OSTC, GLB1L2, SUSD4, CDCA5, ZNF664, ATP6V0A2, LRRC27, DDX41, FBXO31, PRKAR2B, CLPB, KNTC1,
RTEL1-TNFRSF6B, PTAFR, APRT, SMPD2, EIF3F, ABR, HEXIM2, POLA2, MAPK7, PLSCR2, ANAPC5, SPATC1L, HLA-DOA, NCBP1, GALNT2, DEDD2, PSMD5, APEH, SCAF1, ZNF546, THAP9, TMEM70, APLP2, ZNF593, TOGARAM1,
SETD3, NAA60, DHRS2, BTD, USP16, CFAP418, TAF5L, CPLANE2, DCAF1, PRUNE1, RERE, MLYCD, MOK, POLR2B, CEP131, HCFC2, HSPBP1, RTN2, RAD51AP1, NKD1, SLC25A40, KCNN1, TMEM170A, CCDC159, IQCE,
WBP1, ABHD10, H2BC4, IGSF9B, NOX5, GALT, ILF3, ARHGAP11B, PARP16, LEKR1, CERT1, GPR15, TAF6L, NUDT3, NDFIP2, PATL2, BECN1, ACTR1B, MCL1, ELP1, SLC13A4, PCNT, SLC25A14, ODAD3, RLIM,
FBXO25, HAX1, CTF1, ZNF718, KIF20A, TXNRD1, RLF, TAOK3, TOE1, MLXIP, C9orf85, LCA5L, DDO, CERS5, POP7, TCTN2, ADORA2B, TPSB2, GDF5, MAP3K12, TTC17, KDM3A, ZNF321P, MORN1, CDC42BPG,
MAEA, YAF2, RASL11B, PNN, PGA3, CREBRF, ABCF2, DLX1, EHBP1, THAP4, GPBP1L1, OTULIN, URB2, PTPRA, RNF6, PHB1, JRKL, SORT1, ACTG1, STRN, ANKHD1-EIF4EBP3, SACK1D, BOLA1, SLC35A4, AKAP8L,
KLHL29, OTUD6B, INPP5A, CGRRF1, SNX13, PAFAH2, AANAT, GRB2, HYCC2, PTDSS2, ITFG2, CYP51A1, TCTN3, RUFY1, PLA2G3, AAMDC, CCNK, CXCL10, DDX5, PRR29, CDKL3, RIC8A, UGGT2, FADS2, SIL1,
NFE2L1, MTHFR, FOSL1, TSPAN13, DCTN1, SOX7, ACVR1, EIF2B3, PRPF19, FECH, SOST, NAPB, PHLDB1, HSD17B8, PIH1D1, ACP6, POLD1, NAP1L4, DIXDC1, SLC44A2, ZC3H7A, TRIM25, NMRAL1, NDUFS6, CYB5A,
FAM222B, NVL, RABGGTB, TBL2, REEP6, YWHAZ, MRPL20, SLC9A6, UBE3D, KCNAB2, SRGAP2C, DHX15, IRGM, IL10RA, COPS7B, AARS1, RRAGC, UGT1A1, IRAK4, TBX6, NSMCE1, ZNF585A, H2AC21, RMND5B, FAAP20,
TXN2, PURG, MAP2K7, HBA1, DRAP1, TLX3, GPATCH11, RNASE9, ING3, UTP14A, POLR3D, LYPD5, ACTL6B, NOSIP, SMAP2, PPP6C, MADD, CLK2, ELP6, TNFRSF10A, SULT1A1, CDC37, PIGL, KRAS, FAM217B,
GET4, ERCC1, IWS1, SCYL3, HMGN3, ADD1, NUP88, CHD8, PET100, ALK, POLL, OXLD1, DNM2, CDK5R2, IRF3, ZNF69, E2F7, PRR12, KIF21B, STIMATE-MUSTN1, ERCC8, FUZ, FLOT1, UNC50, MFN1,
CR1, KLF1, NACC1, RNF26, KCNAB1, ASB9, ACADS, RTL10, RAVER1, LENG1, KIAA1586, TSPAN33, CARD19, PPP1R13B, NLRP4, KIF18B, DYNLT4, EFL1, MTCP1, SHCBP1, NIPA2, CWC15, AP3D1, SP1, LARP1B,
MIA3, FOXK1, ARMC6, PLPPR2, PTPN4, SEPHS2, WDR81, H1-2, PTMS, MICU1, DCAF17, H2BC12, NUP54, TRAV22, CCT6A, RRP15, ZNF844, POU3F2, SLC38A12, RIMBP2, VBP1, CRYL1, AHNAK, MED25, SYAP1,
APIP, ZNF215, INVS, PHKG2, ST7, SDF4, COMMD8, CHRNA5, DNAJC7, MPRIP, GMIP, PRKCSH, INCENP, PSMD12, GNS, BSDC1, RAB1A, TMPO, IFT54, HEATR5A, MYL11, BMF, ATG13, FARS2, ANKRD28,
N4BP2L2, ODF2L, CHRNA6, PSAT1, CYP2R1, ZNF728, FBXL14, ZNF268, ZNF764, NPTN, LAMTOR2, WBP11, TSLIG1, HOXA5, CREBL2, SNIP1, MED11, PSKH1, TRIM58, RNF139, NOB1, CYP4F3, TUBA4A, SERP1, SDAD1,
IGBP1, KLHL22, CDKN2D, CCNC, INTS13, ZNF680, GTPBP1, PDK3, CALCOCO2, FAM78A, PRKRIP1, RWDD2A, SWI5, RAB28, LMBR1L, PPP2R2C, PSMC3IP, MAPRE1, C1orf185, C19orf25, SH2D3A, PPM1M, SSNA1, HECTD1, CCNO,
ZW10, KCTD2, RASGEF1C, SERINC5, YARS2, FRMD5, ITPK1, CC2D1B, SEMA4A, CAVIN2, ZNF624, RNF113A, CHCHD4, ZSCAN21, WDR5B, TMEM53, APOC2, PICK1, CEP95, CNOT9, PBX3, ISY1, RHOBTB2, BUB1, FAM222A,
ALKBH6, B3GAT3, DNAAF5, ZBTB22, SPATA4, C1orf232, CALN1, RABL3, KLHL23, YAE1, NOP9, TTL, CALCOCO1, TFB1M, DESI2, EIF2B4, ERCC6L, EAF2, ZNF432, LMNB1, GBA1, GLYR1, OCC1, RPL27, NDUFA7,
ALKBH3, LSM8, CEP57, TJP3, MCM6, JMJD6, MFSD12, ZMYM6, KIAA0513, SPA17, CAMKK2, ZNF776, JMY, ZDHHC8, ZC3H18, STK17B, HSF1, TMEM33, TNRC6B, FGD4, CRY2, ERGIC3, CFAP97D1, HDHD5, AKAP13,
PALS1, ZNF862, NDUFV3, SH3GL3, GTF2A2, ENKUR, PGM3, EPHB4, RC3H1, CWF19L1, IFITM1, IARS1, RPL35A, ZBTB25, CDC25A, MAPK14, GFM1, PSMD3, AAMP, BUB3, BAX, USPL1, FAM168B, HELQ, CNNM2,
PDE6D, GTF3C6, SEC16A, MAP2K3, DAAM1, OSBPL6, LRRC8A, TASOR, NIPSNAP2, RCCD1, CHURC1-FNTB, NUDT21, WASF2, MON1B, LINC03040, RAD9A, DNM1L, SCUBE1, WDR7, ACSM3, ZNRD2, SEC22A, THYN1, CCZ1, FAM81A,
ZNF43, NEDD8, TBC1D2, PNMA1, WAS, UBR4, TMEM120B, NXPE3, KLC4, HAO2, CCDC15, GPATCH2, EHD1, CORIN, CARM1, PPP1R3E, PSMA5, MVD, PNPLA4, ACTA2, CBX1, TTC21B, CFAP221, TMC7, GFI1B,
SEC61B, THAP3, IGSF8, HSD17B6, RFX5, COMMD10, SP8, EPM2A, ZNF608, ARSK, TRIM63, PHGDH, ALDH2, MTARC1, NOP53, SP2, MAN2B1, BTN3A1, CYC1, ENPP5, WDR44, PRIM1, MSRB1, PIM3, WFDC3,
DDX56, MTM1, NEK8, PDCD10, NEK10, C20orf203, INTS3, RBM8A, TUT1, SP9, TRPC4AP, RPS27, SAP30L, CFAP43, CTNNBL1, DLG3, RPGR, C8orf76, PDHB, SUFU, MEGF9, NCK1, AMD1, XRCC4, PHF19,
MEAK7, GPATCH4, ACTB, VMP1, LSM7, DPF2, RBM25, USP37, GNA12, SPPL3, ATF7IP, RECK, GPR155, DNAJC10, RFC2, RFT1, C11orf24, DCAF8, TSNAX-DISC1, CTNND1, RBFOX2, TMEM52, DRG2, SSX1, DDX25,
SOCS7, ZBTB17, PER1, WDR35, GNGT2, TM2D2, CDK1, RNF40, PSMD8, SELL, RELL1, SETD1B, ATP5MF-PTCD1, TBC1D9, STOML1, XRCC3, TAS1R1, ATR, ULBP2, SOX2, ATF4, ACOX1, C2orf76, GTPBP4, TMEM259,
IRF1, ZNF444, SNAPC3, ACSL4, NKPD1, WDR46, YY1AP1, CCDC8, TPST1, OLA1, HLA-DMA, SLC66A1, SP5, PEX11B, PRDX5, FAM227A, ORC6, CNN2, HNRNPH2, RANBP10, RTRAF, HSF2, ATP6V0D1, MSX2, ZNF397,
HEMK2, TOP2B, MORN5, OR2AT4, TOMM40L, ENDOV, LRP2BP, METTL26, SPACA5, CCSER2, GPHN, PPP2R3B, TTLL1, RPS6KB1, DMXL1, PKN2, BEST1, NEK4, TGIF1, IDH2, KBTBD6, CCND1, PPIL2, ZMAT2, TRERF1,
MGST3, TDG, RNF103, NOL9, PPHLN1, POLR2G, NMNAT1, SMC4, GPN2, CUL7, ZNFX1, MRPS23, SOX3, EAPP, CSNK1G1, BPHL, PSMB1, CEP85, GPT2, KNL1, EOMES, USP14, TREX1, ZCWPW2, ZNF226,
DXO, MAST3, ZNF646, SPIRE2, WDR33, PHF13, ACOT4, MBTD1, SMC3, ACTR2, ARF6, SRCAP, TERB2, SCN11A, TCOF1, RAB1B, UBE3B, CTCF, LGR4, SGK3, DCTN2, IL5RA, DUSP13B, NT5DC2, RPS9,
TAF6, SELENOS, SAMD4A, ALKBH5, HYDIN, LRRC36, KCTD9, APOA5, DRC7, CEP170, ALG8, MLLT3, IMP4, ZNF213, FIBP, SLC2A12, COX5B, PUS3, FAT4, TMT1A, CDKL5, NAV2, ARHGAP18, RAB27A, TSPAN3,
RSPRY1, NBL1, RAB33A, PRICKLE4, NDUFA8, SET, MTURN, EEA1, GATAD2A, PISD, TMEM116, FOXL2, KDM4B, WASF3, TYSND1, TOMM20, RPS6KA1, LEPROT, ARG2, ARF3, UBE2J1, PIP5K1A, BCAS2, UGDH, DHTKD1,
EFCAB13, TRMT61A, H2AC11, TFDP1, SLC25A36, MECR, PUM3, SLC27A1, TXLNA, EMC10, RNF157, ISL2, TMEM161A, PANK3, MIGA2, TSLIG3C, HAGH, CRELD1, DHODH, ATXN7L3, NEDD9, SUCLG2, LIN54, RMND5A, ERV3-1,
LPCAT4, ZNF207, SPATA6, ADO, PHF20, ANKZF1, PLEKHF1, ZNF217, TRIOBP, CCAR1, SLAIN1, PIGY, SGPL1, HMGN2, FBXL2, EIF2B1, BCL7C, SYT10, MOSPD2, STMN4, SDF2L1, ZNF136, ABCD2, APEX1, HOXC13,
ZC2HC1C, ZNRF2, ZNF443, SMC1A, YIPF4, ZFPL1, ANKRD27, MLLT1, NFIB, MGME1, ZNF644, MTHFSD, DNAJC21, ST3GAL2, KPNA1, NXT2, ELOF1, ASXL2, PCYT2, PAGR1, MRPS25, KDM2A, EPHA4, EPS15L1, TPRN,
RPS3, TTLL11, MTIF2, PDIA6, NRBF2, INTS6L, YY1, NR3C2, SMIM14, H2AX, MASP2, PPWD1, ARMC9, DISP2, RASSF4, CISD2, MROH1, ZNF548, NMRK1, ST3GAL3, ADAMTSL4, TRIM11, PPIL3, TBC1D23, LTA4H,
HNRNPA0, ZNF799, HOXB7, CBX5, PTPN18, DSCR4, CCDC57, PRP4K, DNPH1, MTO1, MYO9B, STOM, MTDH, ANAPC15, MACF1, ZSCAN23, UBE3C, KLF13, ARL3, CREB3L4, PRKCI, USF3, ANKRD23, KBTBD7, KRCC1,
MAF1, CDKN1B, RPUSD2, CCDC106, PXMP4, ADARB2, PLIN3, DUSP16, HOXC4, CABLES2, C1orf116, GCLM, C19orf38, MPC2, CPEB4, BACH1, NFIL3, TMSB15B, EP400P1, STAM, SYP, UBQLN4, INKA1, EGLN2, TXNL4A,
SARS2, UNK, CCNB1, RBMXL1, ABHD2, INTS5, TXNDC11, EFCAB6, RNF114, SLC7A6OS, GOLGB1, ATP5ME, IGF2BP3, CLU, NATD1, B3GALT6, UCP2, MED23, COQ10A, RNF182, DAXX, FADD, UPRT, BRAF, ZNF587,
CETN2, MDC1, PIGT, NME9, SSR4, PLA2G6, RALGAPA1, ZNF653, HIBADH, ASTN2, PFKFB2, INTS4, STAT1, NSD2, ATM, PTTG1, BLVRA, PNISR, HSBP1, TPPP, COL23A1, SUMO1, ARHGEF37, ZNF703, GTF2B,
ABCB6, IFRD1, RALGPS1, RWDD1, ARID4A, VGF, H2BC3, APLF, GAPDH, HRC, IZUMO1, WDR83, PRRG2, PADI3, TMEM138, AZI2, UTP3, PLCXD2, ZCCHC14, NELFB, ENY2, TRIM26, LTAP1, STXBP3, POLR3GL,
C3, PLK4, ZNF84, DPEP2NB, INHBE, MRPS10, SERPINE2, TMEM8B, SNW1, SON, NPHP4, ARPC5L, ATP5MC2, PTK6, EFTUD2, H1-6, PRC1, CASZ1, PFDN1, QTGAL, ZNF621, CFH, WNT3, TET3, ERICH1,
ATP1A3, DZIP3, DLG1, NANOS1, ZNF555, SLC38A10, CEP97, E2F1, INTS6, CYB5R5, C15orf61, UBALD2, FNDC8, ZFP3, UTP15, NUP107, ZBTB21, C21orf58, RARS2, SDHAF1, WHR1, NHLH1, OIP5, CLEC16A, TEC,
RPL11, RAPGEF2, ASAP2, ZNF16, RASSF7, TRIM38, PGAM5, PRMT7, STING1, SACK1A, RFPL4B, RWDD2B, DDX19A, TADA1, NBR1, LRCH4, ZNF513, SARNP, SBF1, KLHL28, CMTR1, ARHGAP19, ADISSP, CDK5RAP1, SEC23IP,
NR1H2, PLEKHA3, NUP133, RANBP3, NFE2L2, GATAD2B, AP2M1, ALDH3A2, RCC2, SBNO2, GPBP1, OXNAD1, RPL3, SHBG, MESD, TECR, UBC, WDR12, CEP55, OGFOD1, AP5S1, RPL18A, VCPIP1, KIFC1, ARPC4-TTLL3,
BTBD2, CORO7, FOXA3, SNX19, RELB, OCEL1, RPRD2, SLC9A5, DPH7, GCH1, CIART, LFNG, ZNF484, FBXO36, RPS19, NDUFA2, JPT2, SSX5, MBTPS1, PPP5D1P, HP1BP3, SPSB3, FAM53A, LIPH, PPP1CA,
TP53INP2, PPOX, KTI12, PHKB, RSBN1L, PEF1, ALDH4A1, ABI2, RBM4B, EEF1AKMT4, DYNLT2B, EIF2S1, SPC24, SGTA, IKBKG, NDUFAF8, AKAP5, MITD1, BIRC6, SLC25A44, RNF19B, ZNF559, NKX6-1, PRPF40A, TMEM256,
ZNF891, IMMP1L, MCM7, CENPBD1P, LMCD1, MEX3B, TMEM41B, RCN1, PTCD2, EARS2, ACTR1A, ZNF26, PEX19, FBXO48, ZNF460, FBF1, STARD8, SERAC1, BCL10, P4HB, PSMB8, FAM120AOS, MTFR1, LEPR, ZNF778,
STIMATE, GPD1L, NFX1, SVOP, RBBP7, SMIM30, ZCCHC9, PARK7, RBM18, TTF1, ABHD12, TUFT1, CD70, HPS5, NEUROG2, CFAP97, SHOC2, GPR63, EPG5, ZNF70, KPNB1, REXO1, MBOAT1, SZRD1, RFLNA,
MAPRE2, CENPK, BRD3OS, NAT9, LRRC56, AGRN, UBE2K, FH, DERL2, AP3M1, RNASEH2A, MOB1A, ZNF721, ELAVL1, NAPRT, ZCCHC17, MED19, PIGF, MTHFD2, NCKAP1L, TNFRSF13B, PPAT, STK3, DYNLL2, CSTPP1,
INTS8, ZNF25, ZNF165, TTLL12, PDIA3, NSDHL, ONECUT2, EMC3, MAPK1IP1L, CEMP1, ELAVL3, VPS37D, CPEB3, ARMC3, MDH1, AACS, PHF14, ISCU, TSPOAP1, GLO1, DBP, REC114, MCM5, TMEM242, FAHD1,
DNAJC17, TMEM143, NCSTN, CCDC13, PRPF8, GRK6, ZNF605, H1-3, TPRKB, UBB, ARPC1A, TIPIN, DLX4, STEEP1, SPAST, YJEFN3, MYO5C, SIDT2, CATSPERG, PRMT9, ITSN1, P2RX6, TTC7A, NUP205, RPP40,
PCYOX1L, ZNF318, CHAMP1, CYB561D2, GHITM, FAABTP, RALB, OSBPL2, TOGARAM2, GSTO2, WDR24, PASD1, DHDDS, TPP1, DOLPP1, PPP2R5A, SIRT4, TPRA1, CFAP298-TCP10L, PTK2B, OGT, NEMP1, ZNF727, APOLD1, SF3B2,
HDGF, RNF214, ADAMTS4, XPR1, BMP6, DAPK3, AASDH, ZNF791, ZNF439, LMO2, TMEM141, EXOC8, LARS2, ANXA11, ZFPM1, CENPE, TNFRSF10B, PPP3CA, TEX19, PAM, ARPC4, STK38L, TENT5A, MSMO1, CPNE1,
INSRR, GPC2, LRIG3, ZNF830, SQLE, PRCP, RNF8, TMEM91, SUN1, HABP4, MSH3, ZFP36L2, FYTTD1, TMEM9B, FZD7, IL1RAP, GMPR, LMBRD1, HLA-DPB1, BMERB1, MRPS26, B4GALNT4, CEP20, HMMR, GZF1,
ATF6B, TMEM45B, SAMHD1, MRPL49, BUB1B, ETF1, TSPYL1, DYNC1I2, TIMM9, BTG1, HAUS5, FAM3A, C19orf47, PPTC7, LUC7L3, ZNF497, TBCE, DTD1, AMH, DLL1, GRPR, ZBTB40, ZNF18, S100A1, RTN4IP1,
DNM1, PJVK, DNAJC14, DVL2, SKA2, PTP4A2, DOP1B, LLGL2, ZNF500, TUBGCP6, STK10, SEC22B, TARS1, SAMTOR, PANO1, COBL, CDH1, BEND3, DPH1, PDCD7, RRP9, ANXA7, CCDC28A, ZBED5, MEPCE,
CABIN1, CSNK2A1, FMC1, STXBP5, HMGB2, MTPN, CELF3, TTLL9, GCNT2, FBN3, TNFAIP1, DCUN1D5, IZUMO4, CCDC171, MROH8, TM9SF4, DALRD3, TIMMDC1, TAF13, ANKRD39, TMEM126A, RAB11FIP4, DRAM2, MRPL15, ZNF184,
UBE2F-SCLY, MILR1, TIPRL, ELK1, UCP3, KRT8, POLDIP3, SAFB2, YIPF5, PPP3R1, ZNF287, TNNC1, HERC3, GINS4, YLPM1, TMEM60, GNA11, ST6GAL1, EIF5A2, RFXANK, LONRF3, STOML2, FZR1, ESS2, TIMM17B,
JTB, NFKBIZ, RIDA, ALG3, LZIC, SRGAP2, TMEM201, BET1, PPP2R5D, THAP1, TSR2, ZNF580, CEP164, IDH3G, TCEANC, SYNGR4, DNAAF10, PTPN6, RPP38, SNX14, EPHB3, NIFK, H4C1, B3GNT7, ZNF554,
SLC1A5, CIP2A, IQUB, RSF1, GMPPB, SIX1, MAGOHB, ERP29, HSPA9, TRIM36, TBC1D22A, XBP1, SRGAP3, CBLN1, BYSL, SH3GLB2, STT3B, SMIM15, ABITRAM, CDKN3, DDI2, COPE, GLIS1, NDUFAF6, IQCC,
MBOAT2, GPC1, ASL, NAT10, SKIC3, FLACC1, UNC13B, KLF5, KRABD5, SAP30BP, SAMD10, CAGE1, DIMT1, SETDB2, FNIP2, UBN1, PALB2, CHCHD1, RRM2B, ZSWIM7, UBE2Z, DNAJC1, SLC9A8, MRPL27, SNX11,
ADAM17, C2CD3, LYRM4, ATG4B, MIA, RELA, PGPEP1, UBE2T, EXPH5, AFTPH, MTERF2, RAD51, PRDX3, DRC3, NECAP2, PCBD2, NUB1, SMARCD2, ZCCHC7, FN3KRP, DBT, PNP, ZNF714, CLCN3, IQCH,
MICAL3, FNDC3A, MMP15, ACADM, ARHGEF7, PGLS, USO1, RRAS, LYSMD4, PIGO, TRA2A, NGRN, CDK13, BZW2, ATP13A4, ACKR2, PTPN1, HOXC9, DNAJB12, DDX39A, ATF2, STARD9, MRPL32, PELI1, KATNAL1,
SMARCA5, USP35, GDE1, ZNF37A, LRRC8B, HNRNPDL, CLIC2, C17orf75, PKM, CEBPG, NUDT15, PFDN5, PEDS1, RPL37, CENPA, TMEM234, DICER1, TCF15, AIMP2, IVD, APOM, ZNF670-ZNF695, EOLA2, THPO, MORN2,
CPS1, FZD8, MAPK9, AFG1L, NUP210, ARHGAP26, GPR107, ANAPC16, RNF125, SLC10A3, PHF6, UBXN11, CCT7, RPS5, CROT, ARHGEF25, FOXC1, PCYT1A, IFITM3, TRAPPC9, BNIP3, USP8, MED21, TRIT1, R3HDM2,
ZDHHC4, CCHCR1, PRR36, PTP4A3, SYS1-DBNDD2, RPS10-NUDT3, MBD4, PDZD7, MYO1E, AFAP1, GSTP1, NT5C3A, TMEM45A, HLA-B, MIER3, ZNF343, FLYWCH2, DOCK9, SYCE2, BFSP1, RNF44, TERF1, PSMD11, OSGEP, KPNA2,
H2BC5, RMDN1, COP1, SLFN13, LRG1, HELB, DNMT3A, XPO7, GLRA3, WDTC1, F11R, RAD18, JAG2, SLC25A10, LYRM7, AURKAIP1, MYH10, SLC25A37, TTK, RAC2, PPP1R7, ZNF449, TMEM98, CYCS, CYB5D1,
PEBP1, SLC27A5, AZIN2, HIC1, CHTF18, MIF4GD, TRAPPC6A, EPGN, TCERG1, KLK11, CIAO2A, ZNF766, BBS10, ADK, ST3GAL5, GEMIN8, SSX3, SCFD2, CYP4V2, PRMT6, CYB561A3, CNEP1R1, CDC23, FCHO1, IGLV1-47,
CHMP4B, BLOC1S4, METTL9, HMX2, DRC10, VIRMA, TNPO2, TMBIM6, ITK, GIN1, LANCL1, LY75, WDR17, CLTB, ZCCHC8, TTC38, PSMD9, COX6B1, TARS2, DPH6, DPY19L3, THOC1, PICALM, ARPC5, LPXN,
POLD3, DIP2A, CACNA1A, ROGDI, NDRG4, ZNF626, ZNF263, RPE, TXNIP, BLVRB
